Organism: Homo sapiens
Source: SMPDB, Enrichment Map gene sets

Genes (11):
CYP21A2 CYP11B2 CYP11B1 HSD3B2 AKR1C4 AKR1D1 CYP17A1 HSD3B1 HSD11B2 CYP11A1 HSD11B1

Pathway: Adrenal Hyperplasia Type 3 or Congenital Adrenal Hyperplasia Due to 21-Hydroxylase Deficiency
Identifier: SMP0000373
